astrocyte cell migration
Canis lupus familiaris, Gene Ontology annotations

The orderly movement of an astrocyte, a class of large neuroglial (macroglial) cells in the central nervous system, the largest and most numerous neuroglial cells in the brain and spinal cord.

Identifier: GO:0043615
Synonyms: astrocyte migration; astrocytic glial cell migration
Parent terms: is a glial cell migration
Aspect: biological process
Evidence codes: IEA electronic annotation

Genes annotated directly (1):
- HEXB (hexosaminidase subunit beta): involved in, IEA
